# TG(18:3(6Z,9Z,12Z)/18:3(9Z,12Z,15Z)/20:4(8Z,11Z,14Z,17Z))

Organism: Homo sapiens
Source: Harmonizome dataset HMDB Metabolites of Enzymes
Set type: metabolite
Association: protein-metabolite associations by manual literature curation
Measurement: association by literature curation

Genes (34):
- APOA1 (apolipoprotein A1)
- APOA4 (apolipoprotein A4)
- APOA5 (apolipoprotein A5)
- APOB (apolipoprotein B)
- APOC3 (apolipoprotein C3)
- APOE (apolipoprotein E)
- CD36 (CD36 molecule (CD36 blood group))
- CEL (carboxyl ester lipase)
- CES1 (carboxylesterase 1)
- CETP (cholesteryl ester transfer protein)
- CPT1A (carnitine palmitoyltransferase 1A)
- CPT1B (carnitine palmitoyltransferase 1B)
- CPT2 (carnitine palmitoyltransferase 2)
- DGAT1 (diacylglycerol O-acyltransferase 1)
- DGAT2 (diacylglycerol O-acyltransferase 2)
- LIPA (lipase A, lysosomal acid type)
- LIPC (lipase C, hepatic type)
- LIPE (lipase E, hormone sensitive type)
- LIPF (lipase F, gastric type)
- LIPG (lipase G, endothelial type)
- LPL (lipoprotein lipase)
- MGLL (monoglyceride lipase)
- MOGAT1 (monoacylglycerol O-acyltransferase 1)
- MOGAT2 (monoacylglycerol O-acyltransferase 2)
- MOGAT3 (monoacylglycerol O-acyltransferase 3)
- MTTP (microsomal triglyceride transfer protein)
- P4HB (prolyl 4-hydroxylase subunit beta)
- PLB1 (phospholipase B1)
- PNLIP (pancreatic lipase)
- PNLIPRP1 (pancreatic lipase related protein 1)
- PNLIPRP2 (pancreatic lipase related protein 2 (gene/pseudogene))
- PNPLA3 (patatin like domain 3, 1-acylglycerol-3-phosphate O-acyltransferase)
- PNPLA4 (patatin like domain 4, phospholipase and triacylglycerol lipase)
- SLC27A1 (solute carrier family 27 member 1)

Link: http://www.hmdb.ca/metabolites/HMDB53176
